PC(18:1(9Z)/18:3(6Z,9Z,12Z))
Homo sapiens, Harmonizome dataset HMDB Metabolites of Enzymes

Link: http://www.hmdb.ca/metabolites/HMDB08106
Set type: metabolite
Association: protein-metabolite associations by manual literature curation
Measurement: association by literature curation

Genes (77):
- ABCB4 (ATP binding cassette subfamily B member 4)
- APOA5 (apolipoprotein A5)
- ARFGAP1 (ARF GTPase activating protein 1)
- ATP10A (ATPase phospholipid transporting 10A (putative))
- ATP10B (ATPase phospholipid transporting 10B (putative))
- ATP10D (ATPase phospholipid transporting 10D (putative))
- ATP11A (ATPase phospholipid transporting 11A)
- ATP11B (ATPase phospholipid transporting 11B (putative))
- ATP11C (ATPase phospholipid transporting 11C (ATP11C blood group))
- ATP8A1 (ATPase phospholipid transporting 8A1)
- ATP8A2 (ATPase phospholipid transporting 8A2)
- ATP8B1 (ATPase phospholipid transporting 8B1)
- ATP8B2 (ATPase phospholipid transporting 8B2)
- ATP8B3 (ATPase phospholipid transporting 8B3)
- ATP8B4 (ATPase phospholipid transporting 8B4 (putative))
- ATP9A (ATPase phospholipid transporting 9A)
- BDH1 (3-hydroxybutyrate dehydrogenase 1)
- CEPT1 (choline/ethanolamine phosphotransferase 1)
- CHKA (choline kinase alpha)
- CHPT1 (choline phosphotransferase 1)
- CLC (Charcot-Leyden crystal galectin)
- LCAT (lecithin-cholesterol acyltransferase)
- LPCAT1 (lysophosphatidylcholine acyltransferase 1)
- LPCAT2 (lysophosphatidylcholine acyltransferase 2)
- LPCAT3 (lysophosphatidylcholine acyltransferase 3)
- LRAT (lecithin retinol acyltransferase)
- LYPLA1 (lysophospholipase 1)
- LYPLA2 (lysophospholipase 2)
- MOGAT2 (monoacylglycerol O-acyltransferase 2)
- PCTP (phosphatidylcholine transfer protein)
- PCYT1A (phosphate cytidylyltransferase 1A, choline)
- PCYT1B (phosphate cytidylyltransferase 1B, choline)
- PEBP1 (phosphatidylethanolamine binding protein 1)
- PEBP4 (phosphatidylethanolamine binding protein 4)
- PEMT (phosphatidylethanolamine N-methyltransferase)
- PITPNA (phosphatidylinositol transfer protein alpha)
- PITPNB (phosphatidylinositol transfer protein beta)
- PITPNM1 (phosphatidylinositol transfer protein membrane associated 1)
- PITPNM2 (phosphatidylinositol transfer protein membrane associated 2)
- PITPNM3 (PITPNM family member 3)
- PLA2G10 (phospholipase A2 group X)
- PLA2G12A (phospholipase A2 group XIIA)
- PLA2G12B (phospholipase A2 group XIIB)
- PLA2G15 (phospholipase A2 group XV)
- PLA2G1B (phospholipase A2 group IB)
- PLA2G2A (phospholipase A2 group IIA)
- PLA2G2C (phospholipase A2 group IIC)
- PLA2G2D (phospholipase A2 group IID)
- PLA2G2E (phospholipase A2 group IIE)
- PLA2G2F (phospholipase A2 group IIF)
- PLA2G3 (phospholipase A2 group III)
- PLA2G4A (phospholipase A2 group IVA)
- PLA2G4B (phospholipase A2 group IVB)
- PLA2G4C (phospholipase A2 group IVC)
- PLA2G4D (phospholipase A2 group IVD)
- PLA2G4E (phospholipase A2 group IVE)
- PLA2G4F (phospholipase A2 group IVF)
- PLA2G5 (phospholipase A2 group V)
- PLA2G6 (phospholipase A2 group VI)
- PLB1 (phospholipase B1)
- PLCD3 (phospholipase C delta 3)
- PLD1 (phospholipase D1)
- PLD2 (phospholipase D2)
- PLD3 (phospholipase D family member 3)
- PLD4 (phospholipase D family member 4)
- PLD6 (phospholipase D family member 6)
- PLSCR1 (phospholipid scramblase 1)
- PLSCR2 (phospholipid scramblase 2)
- PLSCR3 (phospholipid scramblase 3)
- PLSCR4 (phospholipid scramblase 4)
- PLSCR5 (phospholipid scramblase family member 5)
- PLTP (phospholipid transfer protein)
- PNPLA6 (patatin like domain 6, lysophospholipase)
- PTDSS1 (phosphatidylserine synthase 1)
- SCGB1A1 (secretoglobin family 1A member 1)
- SGMS1 (sphingomyelin synthase 1)
- SGMS2 (sphingomyelin synthase 2)
